# malic enzyme activity

Organism: Arabidopsis thaliana
Source: Gene Ontology annotations
Aspect: molecular function
Evidence codes: IEA electronic annotation

Catalysis of the oxidative decarboxylation of malate with the concomitant production of pyruvate.

Genes annotated directly: enables, IEA (6):
NAD-ME1 NAD-ME2 NADP-ME1 NADP-ME2 NADP-ME3 NADP-ME4

Identifier: GO:0004470
Parent terms: is a malate dehydrogenase activity
Child terms with annotated genes: malate dehydrogenase (decarboxylating) (NAD+) activity (2); malate dehydrogenase (decarboxylating) (NADP+) activity (4)
